# protein serine pyrophosphorylase activity

Organism: Sus scrofa
Source: Gene Ontology annotations
Aspect: molecular function
Evidence codes: IEA electronic annotation

Catalysis of the reaction: protein phospho-serine + inositol 5-triphosphate pentakisphosphate = protein diphospho-serine + inositol 5-diphosphate pentakisphosphate.

Genes annotated directly (1):
- UAP1 (UDP-N-acetylglucosamine pyrophosphorylase 1): enables, IEA

Identifier: GO:0141090
Parent terms: is a phosphotransferase activity, phosphate group as acceptor
